# M15.4 B cells

Organism: Homo sapiens
Source: BloodGen3 blood transcription modules
Method: co-expression across 16 blood transcriptome conditions

Genes (54):
- BTLA (B and T lymphocyte associated)
- SNORD14A (small nucleolar RNA, C/D box 14A)
- DDX47 (DEAD-box helicase 47)
- CCDC66 (coiled-coil domain containing 66)
- LOC648099
- NAPSB (napsin B aspartic peptidase (pseudogene))
- CETN3 (centrin 3)
- EED (embryonic ectoderm development)
- LOC400986
- TCEA2 (transcription elongation factor A2)
- BEX4 (brain expressed X-linked 4)
- GTPBP8 (GTP binding protein 8)
- MIR600HG (MIR600 host gene)
- RLIG1 (RNA 5'-phosphate and 3'-OH ligase 1)
- CDK9 (cyclin dependent kinase 9)
- BACH2 (BACH transcriptional regulator 2)
- CD79A (CD79a molecule)
- NAE1 (NEDD8 activating enzyme E1 subunit 1)
- USP36 (ubiquitin specific peptidase 36)
- ZNF791 (zinc finger protein 791)
- CD47 (CD47 molecule)
- TSPAN32 (tetraspanin 32)
- RBM12 (RNA binding motif protein 12)
- CSTF2 (cleavage stimulation factor subunit 2)
- HIBADH (3-hydroxyisobutyrate dehydrogenase)
- RRAS2 (RAS related 2)
- DMAC1 (distal membrane arm assembly component 1)
- CCDC91 (coiled-coil domain containing 91)
- SRPK2 (SRSF protein kinase 2)
- HS.354359
- HS.436134
- SLC35A3 (solute carrier family 35 member A3)
- GLMN (glomulin)
- LOC388344
- PSMG1 (proteasome assembly chaperone 1)
- LOC400304
- PEX6 (peroxisomal biogenesis factor 6)
- CCNB1IP1 (cyclin B1 interacting protein 1)
- DCAF16 (DDB1 and CUL4 associated factor 16)
- GNL3 (G protein nucleolar 3)
- MAD1L1 (mitotic arrest deficient 1 like 1)
- IER3IP1 (immediate early response 3 interacting protein 1)
- TNFRSF10A-DT (TNFRSF10A divergent transcript)
- MRPL48 (mitochondrial ribosomal protein L48)
- PON2 (paraoxonase 2)
- RAN (RAN, member RAS oncogene family)
- CCT6A (chaperonin containing TCP1 subunit 6A)
- ABLIM1 (actin binding LIM protein 1)
- PDPR (pyruvate dehydrogenase phosphatase regulatory subunit)
- ZNF7 (zinc finger protein 7)
- BOD1 (biorientation of chromosomes in cell division 1)
- THOC1 (THO complex subunit 1)
- FBXW8 (F-box and WD repeat domain containing 8)
- TAF6L (TATA-box binding protein associated factor 6 like)

Module aggregate: A1
